GO term: ribosome biogenesis
Species: Danio rerio
Database: Gene Ontology annotations
Description: A cellular process that results in the biosynthesis of constituent macromolecules, assembly, and arrangement of constituent parts of ribosome subunits; includes transport to the sites of protein synthesis.
Identifier: GO:0042254
Synonyms: ribosome biogenesis and assembly
Parent terms: is a ribonucleoprotein complex biogenesis
Child terms with annotated genes: ribosomal subunit export from nucleus (10); rRNA processing (87); ribosome assembly (16); ribosomal large subunit biogenesis (33); ribosomal small subunit biogenesis (42)
Aspect: biological process
Evidence codes: IBA biological aspect of ancestor; IEA electronic annotation; IMP mutant phenotype

Genes annotated directly (10):
- cul4b (cullin 4B): involved in, IBA; IEA
- dlx2a (distal-less homeobox 2a): acts upstream of or within, IMP PMID:25913037
- kri1 (KRI1 homolog): acts upstream of or within, IMP PMID:26138676
- ltv1 (LTV1 ribosome biogenesis factor): involved in, IMP PMID:34692673
- naf1 (nuclear assembly factor 1 homolog (S. cerevisiae)): involved in, IEA; IBA
- nom1 (nucleolar protein with MIF4G domain 1): acts upstream of or within, IMP PMID:24967912
- polr1d (RNA polymerase I and III subunit D): acts upstream of or within, IMP PMID:27448281
- sbds (SBDS ribosome maturation factor): acts upstream of or within, IMP PMID:22872088 | involved in, IEA
- urb2 (URB2 ribosome biogenesis homolog): involved in, IBA
- utp25 (UTP25 small subunit processor component): acts upstream of or within, IMP PMID:28263972

Genes annotated directly: involved in, IEA (15):
- noc4l (nucleolar complex associated 4 homolog)
- bms1 (BMS1 ribosome biogenesis factor)
- rplp0 (ribosomal protein, large, P0)
- wdr75 (WD repeat domain 75)
- cul4a (cullin 4A)
- gar1 (GAR1 ribonucleoprotein)
- pes1 (pescadillo ribosomal biogenesis factor 1)
- tsr1 (TSR1 ribosome maturation factor)
- krr1 (KRR1 small subunit processome component homolog)
- mtg2 (mitochondrial ribosome-associated GTPase 2)
- bop1 (BOP1 ribosomal biogenesis factor)
- rbis (ribosomal biogenesis factor)
- nop10 (NOP10 ribonucleoprotein homolog (yeast))
- wdr12 (WD repeat domain 12)
- imp3 (IMP U3 small nucleolar ribonucleoprotein 3)

Further genes annotated to more specific terms (108):
mrm1, nsun5, fbxw11a, rrp9, tma16, sde2, tfb1m, exosc10, rsl24d1, nhp2, esf1, pih1d2, rpsa, dcaf13, lsm6, airim, utp15, nop16, rexo4, wdr18, heatr1, gnl3, rps4x, urb1, nol6,
ak6, mterf4, lyar, noc2l, brix1, eif6, aatf, ddx52, rpusd1, znf622, pdcd11, nup88, mphosph10, ftsj3, ran, npm1b, fdxacb1, zgc:152968, exosc9, nop2, rrp8, rpusd2, tsr2, nol10, pop5,
ddx55, rps28, gtpbp10, eral1, rps21, mrm2, nol9, nmd3, dis3, rps3a, rps7, nol11, nop53, rrp15, utp23, rpusd4, wdr36, si:dkey-251i10.3, npm1a, riok2, pih1d1, rexo1, mdn1, rrp1, rpf1,
c1d, dimt1l, mtg1, pno1, rpl35, nucleolin, rrp36, xpo1a, nsun6, rps15a, mettl25b, ddx10, las1l, rps8a, pak1ip1, nob1, pin4, ddx21, efl1, ngdn, znf574, mettl5, mak16, exosc2, rbfa,
lsg1, mettl17, sdad1, exosc1, malsu1, dkc1, nsa2, nip7
